Gene list: PMC9742974-mmc2.xlsx-Differentially Expr transcripts-BEN GTF2IRD1
Species: Homo sapiens
Database: Enrichr library Rummagene transcription factors
Study: PMC9742974
Set type: gene sets mined from supplementary tables of open-access papers
Resource: https://rummagene.com/

Genes (36):
ATP6V0E1, CARD19, DHCR24, DHCR7, DNAJB4, DNAJC9, EMC7, FAS, FDXR, GAS2L3, GSR, H1-2, H1-4, H2AC4, H2AC8, H3C13, H3C14, H3C15, HMGB3, HMGCS1, HNRNPL, INKA2, ISCU, MAP2K1, NBR1,
NQO1, NRBP1, RAB5IF, RFC2, RPUSD2, TAPT1, TLR6, TMEM97, TOMM34, TXNRD1, VPS37A
